PD174973
Homo sapiens, Probes & Drugs

Targets (7):
- LMNA (lamin A/C): biochemical pActivity 4.85
- MEN1 (menin 1): biochemical pActivity 5.05
- PRKCZ (protein kinase C zeta): biochemical pActivity 4.21
- ALDH1A1 (aldehyde dehydrogenase 1 family member A1): biochemical pActivity 4.4
- FFP: biochemical pActivity 4.25
- HPGD (15-hydroxyprostaglandin dehydrogenase): biochemical pActivity 4.4
- KMT2A (lysine methyltransferase 2A): biochemical pActivity 5.05
